mRNA_MYOD1_19796622
Homo sapiens, Harmonizome dataset ESCAPE Omics Signatures of Genes and Proteins for Stem Cells

Study: PMID:19796622
Set type: PubMedID
Association: gene-PubMedID associations by PubMedID of publication reporting gene signature
Measurement: association by data aggregation

Positive association (1435):
NFKBIA, C8orf33, HRH3, PLA2G3, TMEFF2, GLIS2, UNC5B, PRKAR1B, MB, LIMCH1, ITGA3, EYA4, LLGL2, NEXN, SLC16A10, TRIB1, TSPEAR, WNT6, EYA2, IDO1, IL18, SYT13, SAPCD1, KLK12, PTPRT,
GBP5, CXCR4, MMP25, SMARCD3, CLN6, SRGAP3, ANKRD63, EVA1B, CMPK2, ITIH5, DNAJC6, CXCL14, CLDN23, NDUFAF3, APOF, FYN, INPPL1, RBMS1, MYO15A, PLCG1, BTRC, SACK1E, SLC52A3, FOXA3, SOBP,
SLC24A3, CPT1B, TGFB2, LGI4, SLC25A43, HEPH, DERL3, GADD45B, NOTCH2, MYO5B, HSPA12A, PDHX, SLC6A7, EPS8L2, SLC28A2, HAT1, CCDC180, GATA4, TMEM38A, IL17F, IRAK2, CIDEA, CDC42EP3, FGF5, ART5,
GPRC5B, CSGALNACT1, CPVL, CIB2, PTPRZ1, SAA2, GSTM5, VCP, PDK4, CPLX3, DLG5, NUDT7, AQP3, GNG8, CDC42EP5, UBA7, IGFBP5, HSPB3, PATL2, TRPM6, AFAP1L1, SLC30A2, GRID2, HES3, RCN1,
CRHR2, NGB, VGLL3, KIRREL1, FBXO15, SH3TC1, DAPK2, CARMIL2, CDA, ALDH3B1, RB1, PARP9, MGAT5B, ELF3, P3H2, MYOZ1, MLC1, QRICH2, SYCP2, CD2, SACK1B, TNFSF18, LDAF1, FRAS1, SGCZ,
CPEB1, FBXO32, MEOX1, GRIK3, MYO7A, UNC13D, ERP44, BHMT2, BCL11B, ISG15, SORBS1, HSPA4L, SLC7A9, PLA2G4E, LGALS4, PAPPA, VWA5B2, PSMB8, PTGES, ZBTB10, AREG, CNTLN, SNCA, EFEMP1, IL15RA,
TAX1BP3, ATP2A2, BCAT1, IGFBP3, CPE, ARHGAP42, HLA-A, EIF4E1B, PKNOX2, TRIM5, BMP7, DHRS3, PDE8A, RFX3, NAV1, ID4, VSIR, C11orf87, ALPL, ACP3, PLXNA2, FHIP1A, GSAP, UNC5CL, GRAMD1A,
C16orf89, ZEB1, SPTAN1, LTB, SLC6A13, KRT9, GJB4, SASH3, CD109, GBP6, SPATA22, HEBP2, CHI3L1, PODN, GPRC5C, ALPK3, MEGF10, TACR2, TEAD1, DAG1, IRX4, HYAL1, KIAA1755, TPD52, STRA8,
ABLIM2, LCLAT1, IL17RB, PPP1R14B, CD164L2, SPP1, HORMAD2, AMOTL1, COLQ, MYO1E, ANXA4, DEDD2, ZNF76, CLEC2D, MPP3, BOLL, DOCK8, SLC16A5, ANKRD33B, CCDC33, DTX4, PRR15L, ADAMTS8, SERTAD2, KLK15,
SYNC, FAM162B, ABCA7, FOXJ2, ZMYM3, CYP1A2, SELENOP, ATP1A2, FRY, SLC15A1, SLC2A6, RAB9B, PRRT4, MAMSTR, CKB, RUSC1, REEP2, ANKRD1, TNNT3, TTYH2, GGTA1P, EHF, XKR9, TTC7A, ARHGAP6,
SCN4B, MICAL2, RYR2, ZDHHC2, FOXN4, CACNG6, DSPP, CCDC117, NXN, HSPB2, KCNJ9, PARP14, ISL2, LAMA4, ALDH1A2, TIAM2, ACAA2, MYL3, VGLL2, NUDT4, ISL1, MALT1, ID1, DTX3L, KCNH8,
RHOBTB2, CHRNA1, EMP2, HEYL, RELL1, VGLL4, NXPE4, ACTN3, DAB2IP, REEP1, SGCE, CBFA2T3, ANKRD44, WWTR1, LMCD1, YPEL5, DMRTA2, STRA6, GRIK4, GPR142, SLC37A2, PPP1R14D, PPM1E, SSTR2, SHISA2,
SLC4A1, TPH1, PYY, HPGD, PGAP1, MPPED2, TNNC1, THBD, LIX1, RGCC, FBXW10, ARSI, CITED4, ARMCX2, HRC, PGPEP1L, ARHGAP28, CCND3, MCAM, PDE5A, STYXL2, GSTM3, TCN2, PCSK6, GJA4,
CRIP1, FOXD4, CRYM, PAK3, PGA5, TRPV4, ATP6V0A4, RAPGEF2, CYGB, ATP2A3, EVI5L, LHFPL1, EPHA4, ETS1, CFAP157, ZG16, PLCG2, AMOTL2, BDKRB2, RHCG, VTCN1, KRT18, KCNK6, SLC41A2, NSG2,
CLDN10, FMO5, NOL4L, LGALS7, CBR3, ARSJ, DMRT3, KIF5A, CYP4A22, PAQR7, RASGRP1, UPB1, NUPR1, ARRDC5, BCL7C, TTC28, SCG5, SLC25A20, BACE2, PLA2G12B, RBM47, TDRP, LRRFIP1, NKX2-2, KCNT1,
ANO5, SPTY2D1, TNS4, RHOQ, TCEA3, SAG, GPM6A, SMYD1, TRIM47, TRIM7, DNAAF9, SH3RF2, LRIG1, SENP7, CDH15, ZFPM1, BAHD1, CCDC68, SLC44A3, TCEAL5, PLEKHF2, NINJ1, PRICKLE3, CCDC184, PCDHGC5,
CDHR1, HSBP1L1, NPR3, IL10RB, PSORS1C2, LRRC8C, NKX2-4, UBE2H, ST6GALNAC2, GCNT3, MAF, FYRD1, NRK, TAPBPL, SLC5A5, SLC22A23, PGAM2, PPP1R3B, DNAJA4, GNGT2, LMO7, SLC16A9, HOXC4, MYOM1, CPNE6,
HIPK3, PXDC1, COTL1, FOXL2, CREB3L2, GRIFIN, PARP4, TMOD4, FNDC3B, TDRD7, SYNE1, GRID1, HLA-G, RNF122, GLRX, NLRP4, HOXA1, TRIM14, PIWIL1, TAPBP, JSRP1, DLX5, GADD45G, CDK15, GCM2,
TNNI2, CHPF2, TTC12, MPP4, NOCT, KCNC1, DNAH2, GPAT3, KIAA1614, MX2, CASR, BHMT, BIN2, SYPL2, MEX3B, USP46, TAP2, SLC2A3, DSC2, LGR5, FITM1, PALM, PTGDR, BAG3, AIF1L,
GPRC5A, PLEKHG3, ALDH1B1, C11orf16, TNNI3, TEAD2, CD40, SEL1L3, PCDH15, TTC9B, SMTNL2, MYLIP, LYPD1, ZBTB46, NTRK1, ZDHHC9, CTDSP2, KRT20, ATP2A1, LINGO4, SCAMP1, IRAK4, KCNS2, CAPN5, ZBTB44,
CARD11, FRMD3, NUAK1, CCL2, IDO2, SERINC2, NOTUM, KANK4, GATA2, FGF22, RBM24, FAM169BP, IRGM, LETMD1, KCNS3, SLC35G2, GRIPAP1, MTARC2, SHANK2, TNFRSF13B, CSRP1, TRIM43B, TBX3, HAND1, FAM131B,
OAS1, SYT1, TMEM92, ELP4, CD59, NR1H3, CARD10, MBP, RPL3, AAMDC, LHX9, RORC, OC90, SMAD3, TMEM119, PINK1, SRGN, SPIC, NFATC4, DUSP26, SCX, CD300E, VASP, ACKR3, AMER3,
FRMPD1, B3GAT2, SLC60A2, TEX13B, C8orf34, COL4A1, GJD2, SPATS2L, CLDN11, GJB5, KRT12, THSD7A, NRIP1, MSC, PTER, CD83, PSMB9, SPEG, XPNPEP2, ARF4, CHRDL2, DLGAP2, ANKRD2, KRT7, RHPN1,
PYGL, FAM81A, OSBPL3, KLK5, SPARCL1, LAMP2, CUX2, PLB1, CKM, DYNC1I1, ISM1, SLCO1A2, ALDH8A1, AGRN, NOS1AP, EOGT, MYH13, CDC42EP1, AUH, MSX2, RIN3, DUSP10, PROK1, IGF2-AS, PHF13,
SCT, DDHD1, TGFB1I1, PFKM, ALDH3B2, SH3PXD2A, SFI1, ESX1, TIGD3, OR6B1, CYP3A7, PLEKHG6, SPIRE1, PDE2A, VSX2, GRK3, CASP7, USP17L5, ARIH2, SHB, IRS4, FAM13A, GRB7, MORN1, CST3,
ASCL2, PTPRD, TFAP2C, ENO3, SLC9A8, AP3M2, PHACTR1, CTSK, JADE3, ALOX12, MOBP, ZNF516, TCF7L2, BCL6, LHX1, PDLIM7, IFI27L1, ABTB3, AHSG, TPRN, PRKG2, MREG, GPR146, PSME2, IRF1,
VAT1L, ALDH1A3, GFI1B, PLAGL1, PTGR1, LCP2, CRYGB, NES, MRGPRE, SLC45A4, CYFIP2, TMEM278, RGS8, MAN1C1, PLPP3, TNS1, RAP1GAP2, LRRK2, MARVELD2, SH3BP1, NEAT1, ADCY5, PLPP7, FSTL5, FXYD3,
MUC4, TMEM213, TFF2, FHDC1, CDH11, OR5M8, HSPB8, ACSS1, ELFN1, RSPH1, NUAK2, ACOT1, XKR4, EPHB1, MT4, LIMA1, TXNIP, PCGF5, JAM2, C14orf93, RGS16, NEDD9, TRMT9B, CRTC3, SAXO1,
ADGRG6, GPR37L1, PCDH19, RFX8, UBASH3B, SYTL3, AFMID, MTR, CD55, ATXN1, KCNK1, SAA3P, FOXR1, IFI35, RPS6KL1, SH3RF1, CELF6, CFAP299, FXYD6, GDPD2, TMEM181, MYL11, SERPINH1, ACTA1, DOC2A,
TRAF1, GNRH1, TMEM198, ALDH1A1, PROC, RGS7, PLA2R1, CASZ1, ID3, RBPMS, KHNYN, RASL10A, COL9A2, CORO2B, RIPOR1, KL, CAMK2D, PTPN21, KRT79, FGF21, GYG1, PDZRN3, TNNC2, TLNRD1, MPPE1,
RAI1, KHDC3L, TSPAN17, PRDM8, ST8SIA2, TFAP2B, PLK3, VEZF1, CD9, C1orf115, BIK, PLA2G4F, EZH1, SYNPO2L, APH1B, MMP9, KIF1A, GZMH, PNMA8B, IHO1, PTH1R, KRT17, C11orf52, ADM, IGSF8,
TMEM140, PIK3R1, ANKS6, FABP3, NIPAL2, TGFBR2, TRPC6, SLC16A7, CLDN4, LPAR3, HESX1, ITGB1BP2, RTP4, DYRK4, SLC25A30, TH, MMD, TM6SF1, ADAP2, DMGDH, CUL7, LATS2, NPY, SLC35D4, OPTN,
FOXF2, CDKN1A, ALOX12P2, SCNN1A, ACOT12, VWA1, PDLIM4, PHC2, INHA, MAP3K6, GBP2, KCNJ12, EFNB1, TRIM72, IMPDH2, DRAM2, TBC1D9B, WNT2, NPR2, GALK1, CFAP251, POFUT4, ILKAP, TP63, KIAA0040,
THBS1, GBP1, KIF27, RAB44, TSPAN9, IFIH1, MMP15, CLIC5, ZNF705A, ENTPD2, NIPSNAP2, NFKBIZ, DEFB128, HOXC12, MNX1, SLC22A4, DMRT2, DUSP9, NAT2, CASTOR2, OPLAH, OR4C13, CYP4F3, SNX10, SLIT2,
ST8SIA1, CTSH, OLFML2B, HMGB3, ARHGAP29, HHIP, MYBPC1, ICAM2, CD200R1L, CHRM3, TMEM229A, LDHAL6B, TUBA3E, DKKL1, NOL3, BEX3, ST6GAL1, EOMES, TMEM116, JAKMIP1, MFGE8, E2F2, TBX18, RGMB, HS3ST3B1,
S100A6, CFAP206, METTL27, DYSF, BRD1, ARID5A, AKR1C4, HGD, PROX1, PLET1, MDFIC, PLEKHH3, SERPINB1, APBA3, PLEKHG2, PITX1, CDX2, IL33, ATP9A, LAMA3, OR4D6, B4GALT6, ABHD2, ANO6, FRMD6,
IGDCC4, NANOG, EXOC3L4, ABLIM1, PPP2R2B, GRIP2, POLD4, EPHX3, MOB3C, RSAD2, SPACA7, S100A14, ERF, CACNA1S, HDAC11, ERRFI1, TMEM255B, TMEM45B, CUEDC1, SEMA3C, TRIM54, PTGER3, PROB1, LYPD6B, NKAIN4,
OR13G1, ARHGDIG, NOL4, FURIN, GPX4, ERAP1, PKD2L1, SOCS1, NLRP5, JPH2, LENG9, ASPA, CHST8, RASGEF1A, ARVCF, ZNF467, HID1, WDR6, VWF, CLDN5, AOC3, ABCC8, AURKC, CDHR5, MISP,
RTN2, MVB12B, LPAR1, GZMM, PLIN3, ANXA9, ASB10, PRAG1, FUT4, APOBEC2, EXTL1, TUBG2, SQSTM1, HMGXB4, LOC102723903, SLC9A7, SLC10A4, RIN2, RILPL1, LYPD6, VLDLR, ZC3HAV1, TMEM108, RAB3B, AFAP1,
PITX3, H2BW2, KCNB1, SLC15A2, WIPF1, H6PD, SH3BGRL, SAAL1, ABCA4, CRTAC1, PMFBP1, ALOX15, LYRM1, GCOM1, G0S2, PPP1R16B, MYL6B, MACROH2A1, STX7, LIMK2, INSYN1, ARHGAP24, HDAC6, ACTA2, AMN,
SOX17, C2orf81, RASSF4, HRCT1, NINL, COL4A5, ABCG1, PARM1, LFNG, CD274, PGM5, ABCB11, PMP22, PHF19, SPSB1, NBL1, DLX3, CADPS2, ESRP2, CRISP1, RBP1, CRYZ, TPCN1, FLNC, PGF,
WNT3A, SCEL, FRZB, SLCO2B1, RGS2, TAGLN, CHDH, GKAP1, PATJ, TSPAN1, C2CD5, TMCC2, MEI1, TMEM154, NCMAP, GJB1, RNF103, GOLT1A, CNFN, PPL, SNAI2, ACTC1, AK3, AGPAT2, NOTCH3,
PDE4DIP, GRIN1, KLF4, PLEKHM2, COQ8A, DENND1C, GCH1, FBXO43, NMI, MDGA1, KCNK12, INPP5J, EPHX2, PARP3, NOBOX, GATA6, COMP, SKI, GPR27, RASD1, AIRN, EIF2S2, FBXL12, KLK10, CDKL1,
S100A13, IRX3, VWDE, TPH2, PHKG1, NREP, DENND3, NPPC, SMPDL3A, SATB2, TRIM21, DKK1, PLAC1, CACNA2D2, CRABP2, CALCOCO2, LGALS1, FRAT1, GLIPR2, LRPAP1, LURAP1L, DOCK11, TUBB3, MED12, RNF217,
RYR1, MAN2A1, LZTS2, DYNC1H1, KDR, WHAMM, KCNU1, GSTM2, TPM3, ADSS1, WIPI1, CDX4, AP3B2, SLCO4C1, BTBD17, POPDC1, PADI4, C12orf60, DKK3, RSPH10B2, ZFAND4, ATOH1, ANXA6, RNF135, RNF7,
SPTBN1, RHBG, ARHGEF26, TMEM144, RFX2, TRIOBP, FES, SYCP3, CEP120, GUCY1B1, SLC38A3, RETREG1, RAC3, UPP1, RUNDC3A, ABHD3, PCP4L1, SLC26A4, HPCAL4, MYO18A, CHST11, NEURL1B, CXCL10, FAM170B, ST8SIA5,
LILRB4, LRRC15, PLEKHG1, RASAL1, MSX1, EBI3, TIAM1, HK1, JDP2, TPPP3, HS6ST1, ADGRE5, NGFR, TMEM64, PCDHGC4, MLPH, VPS54, GRAMD1C, RTL8B, IDH2, MYO3A, LY6G6E, IGSF21, LDHB, SMIM20,
BAIAP3, CHRNB1, PCARE, DNAH1, GPC1, CTIF, LNX1, GJB2, CHSY3, KLK3, GSDMD, COL11A1, SPRR4, MYPN, SCRG1, MYADML2, FAM219A, GULOP, TICRR, LRRN1, HARBI1, HES6, AMOT, DBN1, CHRNG,
TMEM200A, RBM20, PLPP5, PBXIP1, MLYCD, C1QL3, NEUROG1, AK1, HIGD1B, RP2, TMEM50B, LMO1, RARB, RNF182, KLK7, ERBB3, TSC22D1, CHRNA5, DMRT1, C2CD2L, RCAN1, BARX1, USP2, CDK5R1, WLS,
PAX3, DDIT4, SCRN1, IGF1, VWA2, XAF1, PSIP1, SIGLEC5, PLEKHA2, ATP2C2, VASH1, PLS3, HES1, TSPAN32, URGCP, SFXN5, TMEM114, A4GALT, FAM110A, KAZN, MARVELD3, GMPR, SLC23A3, LMOD3, PTPN13,
AQP7, LRRC27, TOX3, CAMSAP3, S100A16, DNER, GALNS, RIC3, OVOL2, UBE2QL1, NIBAN1, TBC1D8, NPPB, KCNG3, CRYBA1, GUCY1A1, PDGFB, NPTX1, GRIN2C, CRYAB, ID2, TTLL7, BRPF3, CAP2, FZD1,
TRIM34, GNG12, GHR, CCNA1, ETNK1, DES, CLIC1, LPGAT1, ATP1B1, FGFR2, ALOXE3, SLC44A1, OBSL1, RAB6B, PARP12, RABGAP1L, SLC8B1, ACKR5, WNT5B, DBNDD1, BCL9L, ZNF202, ADAMTS16, ADGRA2, ACP7,
RTN4RL1, DTX2, CNTN1, GALR3, SPAG6, DUSP13B, BAIAP2L1, DZIP1L, SDC4, TRIO, MIOX, LSP1, KRT16, ATP2B2, KIT, ITGAM, LRRN4CL, IRF2, OLIG3, THSD4, AGT, TEAD4, RNF213, DDIT3, GRIN3A,
MYOCD, PTTG1IP, TCP11, HIP1, MYOM2, FFAR2, RGS11, CXCL12, GPR83, SOX6, MYL2, REL, GATM, CCR7, LRRC20, HHAT, TRIM43, POU3F2, MYBPH, PYCR1, TEX19, WDFY4, ULK1, MGARP, SLC44A2,
CD63, FGD6, ACKR4, PSAP, CHP2, SLC25A24, SLC40A1, HBE1, KIF13A, SGMS1, GSTM1, CELF2, TSHZ1, PSMB10, TPM2, GJA3, ACTG2, PSME1, TCIM, ADAMTSL1, MYH7, RAB30, RAB29, PDLIM3, UPK3A,
SGCA, RSPO1, ATG14, SLC5A11, KLF14, DRD1, PTGR3, SPO11, BATF2, PRDM1, TBX4, IGF2BP1, CDAN1, SSUH2, ENTREP2, ARHGEF18, MYO18B, CSNK1G3, DDR1, DYNC1LI2, PRDM6, TCIRG1, SH3GLB1, MYL4, TLE3,
ADAM10, TNNT1, IL17RC, CA7, PRICKLE2, KRT8, CBLN4, COL16A1, TOB1, RAMP2, SNAI1, DDAH2, ZNF780A, TSC22D3, EFNA1, TUBAL3, APCDD1, CEBPA, SMAD6, SLC22A15, INSR, CCDC172, GPR20, GBP3, WNT7B,
SPON1, SEMA6C, TNFSF13B, MFSD6, NFAM1, MGAT5, PDZK1, GJB3, SLC37A1, MEF2D

Negative association (666):
CDS1, PTGDS, SMCR8, MBNL1, BOK, HECW1, CACNB2, SNAPC3, CYSLTR2, CLXN, FBXO16, NLRC4, TENT5D, TAL1, ATP1A4, LOC100130301, HORMAD1, CIMAP3, RASD2, FCGR2B, ERG, MCF2, AMPD3, ETV4, GRP,
CYSLTR1, HSD11B2, CNKSR2, CALN1, CAV1, CLNK, FAM217A, STK26, DEF6, PPARGC1B, C17orf67, SLCO3A1, RIPPLY1, CFAP144P1, NTN1, RPP38, MAP3K8, DOCK7, CDH17, PNMA2, SYT11, TGFA, BLNK, AQP9, CEACAM20,
CTSG, HUS1B, DCN, CIART, KLK8, C3orf38, ADGRF5, NOC3L, LHX5, JAG2, MCTS2, APOM, ACACA, REG3A, TESC, EN1, DEFA1, LCTL, RARRES1, ADK, CLMN, FGF17, MANSC1, RELN, CFAP276,
LYL1, SLC5A7, LRFN4, BRSK2, PDZD4, NFKBID, ADIPOQ, BCL2L15, CCL19, H2BC8, CHD5, IFIT2, ITGB7, GBX1, SOX11, PGLYRP2, HCST, CCKBR, NUTF2, ELAVL2, ELAVL4, SPATA13, CDRT4, SGPP2, NPHS1,
EXT1, KCTD8, ADAMTS17, SPACA3, CMKLR2, TF, ANP32A, ANXA10, MTCL3, H2BC3, FZD3, PRSS44P, EFHC2, PTPN5, KCNQ1, STK32A, BNIP3, H4C12, FABP7, EFCAB9, ANO2, HELT, KCNK4, SLC29A4, DISC1,
SLFN12L, NDC1, CASP4, FASLG, AVPR1A, NXF3, CLCNKB, RPE65, MYO1G, PVT1, PLXNA3, DPYS, PKHD1, HAPLN4, GFRA3, CYSRT1, CA3, MAGEL2, ERAS, MS4A7, OPRK1, SLC1A2, SLITRK5, FST, SLC5A8,
PIGW, HSD17B6, RPL39L, SYT4, MCC, APOB, RHD, CASQ1, SOX18, MORN3, MCMDC2, BDH2, CD68, MRPL34, ARL4A, LRRC4, SMIM3, FOSL1, SYNCRIP, MRAS, F2R, CNTN6, SLC23A2, ADGRL3, IL25,
CATSPERZ, PHC3, EGR1, JPH4, ETNK2, LRRC2, CA8, SLC66A2, CILP2, CYP2B6, GBX2, ADCYAP1R1, DNMT3L, CPED1, SFRP2, RASL12, CEACAM1, PANK1, HOXB7, SFTPD, SLC6A15, PLA2G12A, SLC25A42, PCDH8, KLF15,
BTLA, NPTXR, PCDH18, TFEC, NEXMIF, CCN3, DDAH1, DTNA, CACNG4, LRP8, DSCAML1, HOXB4, HIPK1, EYA1, PDYN, ANKRD6, FBXO17, MYOT, OVOL1, RARG, NUDT12, FXYD4, F2RL1, MATN3, FBXL7,
KY, SLCO6A1, NOVA1, CCDC122, CPS1, CRHBP, CLCA4, PPM1J, HOXB8, CNTFR, IGSF9, C21orf91, PLXDC2, NANOS1, CDH10, GLI1, DYNLT2, HYCC2, PHEX, NKX6-3, NKRF, IL10, FLT4, IL27RA, NEFL,
HCK, GRM6, C10orf53, CHIC1, HLA-DMB, SORBS2, FAS, ADAMTSL5, FTHL17, ADAM20, PRLR, NMU, ETV1, PLA2G10, GNA14, NXPH3, SYNGR1, FUT9, CBX2, P2RY1, BTNL9, APLN, CHST7, LRRC3B, INHBB,
DMRTA1, RPRM, PDE4D, NFIB, NRP2, MGAT4C, ITGA8, KNG1, NHS, CAMK2B, C4A, MYC, NTRK3, CYP11A1, ADGRD1, PCDH17, APLP1, C1QTNF9, MS4A6A, EBF1, PALM2AKAP2, PAPOLB, FIGLA, DCBLD1, CLMP,
ATF7, FEZ1, ITGA11, CTH, RNASE4, INSM1, NOX4, CFAP161, LKAAEAR1, MYL7, DOCK4, SGMS2, GGT6, DMTN, SNORC, MYO7B, MRC1, PTK2B, ACSBG1, SLC4A11, SNX24, MYH4, LIPH, SMARCA1, TBC1D4,
PZP, LDB2, PDZD2, MAP3K9, CASQ2, AKR1B1, PCDH20, ADAMTS19, PMAIP1, ABO, PROK2, CSAD, CTHRC1, MTUS1, RPL10L, H4C11, SAMD12, HDC, H2BC21, ANPEP, SLC5A1, TCAP, GLDC, SLC6A1, KIAA0408,
RSPH4A, CCDC85A, FGL2, HOXB13, ARHGEF9, MLANA, PRPS2, CLPS, CCND2, RCOR2, SPMAP1, ITPK1, METTL5, CLDN1, DNAJC11, STEAP2, SLC1A3, SUFU, DSCR8, BDH1, PROSER1, GFPT2, HOXB1, DIRAS1, C2orf72,
C1QL1, MRPL17, SLC26A9, PLEK, PTN, MEOX2, CMTM4, MESP1, PLA2G7, CMBL, PLAC8, HSF2BP, ACP6, LMLN, CNNM1, HIPK4, H1-3, NEUROD1, AK7, SVIP, SALL2, AADAC, LAMA1, CPA1, PNCK,
CNKSR3, A2M, MSH4, AKAP14, KIFC3, SCN3A, MAL2, GPR160, ST8SIA4, GNGT1, RAPGEF4, ANXA1, FGR, OAS2, GDF1, BCL11A, PNOC, PTEN, CAPS2, DIPK2A, GDF10, FGF14, CD207, GDAP1, BCL6B,
EPO, BBOF1, ETFBKMT, DHH, SOX5, ASZ1, CLMB, SLC35D3, IFNA6, DLL3, SCLT1, SPMIP4, IER5, PIK3CD, GDF9, C9orf152, RTL1, CDS2, LONRF2, SLC30A10, PRSS22, IL22, DEFA4, C8orf58, KIRREL2,
LACC1, NEFH, ATP13A4, RAI14, NTRK2, SLC12A4, COL27A1, FKBP11, CCDC112, SNORD15A, NR5A2, PFN4, KLF1, KCNH6, LIFR, CELSR1, CAPN2, FLJ22184, H2BC27P, H1-6, DLEU7, RXRG, GPM6B, RIC8B, PITPNC1,
GPR135, LONRF3, ABL2, LOC646862, KCTD3, SFRP4, PTCHD1, C8A, HOXD1, SMIM10L2A, HOXD13, ADHFE1, LRRN2, HIVEP1, LEF1, EPHA2, ST8SIA3, RLN3, OPRL1, NGEF, ARHGAP19, AASS, FZD10, AIRE, FNDC4,
FGD2, CYP2S1, PPP1R3G, DTD2, CCDC198, ENC1, PLPP2, OR5B21, ADGRB3, SNORA62, NKPD1, ACSS3, IL36B, CSPG5, ADH1A, PAX6, CEACAM19, CHAC2, PDHA2, LRRC8B, H2BC17, MAPK11, PRRG1, DLK1, CNTNAP2,
LPAR2, ST6GALNAC5, ERV3-1, DNMT3B, CLCA3P, FGF16, RAB33A, AFDN, DOCK2, KCTD19, BNIPL, MS4A14, HES2, GABRA4, SLC67A1, MGP, CCND1, GPX6, NT5E, FJX1, FRRS1L, GLT1D1, F8, RYR3, MLLT11,
GABRA1, MMRN2, MEG8, OCLN, CRCT1, FRMD4A, LUZP2, HOXA10, PON2, CDK6, PTCH2, SLC35F1, SH2D1A, PCYT1B, SALL3, CHN2, ANGPT2, APOL2, SLITRK3, SDC1, FOXP4, DEFA3, KCNJ3, BRSK1, RASSF2,
ABCA1, PRKCA, PCSK2, TBC1D9, BOLA2, LGR6, CD79A, HLF, LRCOL1, FGF20, DAB1, NFE2L3, SNCAIP, ERMAP, SNTB2, SLC7A3, GGNBP1, SCGB1C1, SMTNL1, SEMA5B, COL5A2, ONECUT1, NKX2-8, SEMA6A, GIMAP1,
EGR4, SOX4, RBMY1A1, FBP1, EDN2, NYX, MNDA, KCNA1, GABRA3, CGN, NAPSA, STON2, GJA1, SULT1C2, HTRA3, NRXN1, SMPDL3B, SSMEM1, RPL18A, DEFA6, MEG3, C11orf65, LCAT, FOXD3, CRLF1,
PTPN7, FAM184B, SORD, PDE3B, GLI2, DPP4, CLTB, SGCG, MYRF, CPZ, ROBO3, HOXA2, CDH2, FSIP1, PLEKHS1, APOL6, RIMS4, SCGB3A1, PTGER4, SP5, ANG, CBLN2, TCERG1L, PLA2G4A, CTXN3,
C4B, TBC1D21, GAP43, CHST1, FMNL2, COXFA4L2, ETV6, RERG, CCDC40, FHIT, NKD2, FGF18, NR0B1, RAMP3, CFAP43, DNAJB12
